Organism: Homo sapiens
Source: Enrichr library PFOCR Pathways 2023
Set type: genes read from a pathway figure of a published paper
Resource: https://pfocr.wikipathways.org/

Genes (13):
STH, RPRM, NCK2, BAX, RGL2, MAPK13, SESN2, RARA, MAP3K14, GRB2, BOK, H2AC25, FES

Gene set: PMC6633870 F7
Study: PMC6633870
